regulation of insulin-like growth factor receptor signaling pathway
Bos taurus, Gene Ontology annotations

Any process that modulates the frequency, rate or extent of insulin-like growth factor receptor signaling.

Identifier: GO:0043567
Synonyms: regulation of IGF receptor signaling pathway; regulation of IGF receptor signalling pathway; regulation of insulin-like growth factor receptor signalling pathway
Parent terms: is a regulation of signal transduction
Regulates: regulates insulin-like growth factor receptor signaling pathway
Child terms with annotated genes: positive regulation of insulin-like growth factor receptor signaling pathway (2); negative regulation of insulin-like growth factor receptor signaling pathway (5)
Aspect: biological process
Evidence codes: IBA biological aspect of ancestor; ISS sequence or structural similarity

Genes annotated directly (1):
- IGFBP2 (insulin like growth factor binding protein 2): involved in, ISS; IBA

Genes annotated directly: involved in, IBA (5):
- IGFBP3 (insulin like growth factor binding protein 3)
- IGFBP6 (insulin like growth factor binding protein 6)
- IGFBP5 (insulin like growth factor binding protein 5)
- IGFBP4 (insulin like growth factor binding protein 4)
- IGFBP1 (insulin like growth factor binding protein 1)

Further genes annotated to more specific terms (6):
BMP5, CILP, IGF1, INPPL1, NKX3-1, WNT1
